# right lung accessory lobe alveolus

Organism: Mus musculus
Source: Alliance of Genome Resources curated wild-type expression
Aspect: anatomical structure

Genes expressed here (1):
- Foxa1 (forkhead box A1): (TS26, immunohistochemistry) PMID:15567715

Identifier: EMAPA:19190
Parent terms: is a right lung alveolus; part of right lung accessory lobe alveolar system
